negative regulation of G1/S transition of mitotic cell cycle (GO:2000134)
Homo sapiens, miEAA, GO Annotations mature

microRNAs (16):
hsa-miR-451a, hsa-miR-29b-3p, hsa-miR-892b, hsa-miR-193a-3p, hsa-miR-15b-5p, hsa-miR-26a-5p, hsa-miR-29a-3p, hsa-miR-30c-2-3p, hsa-miR-133a-3p, hsa-miR-638, hsa-miR-137-3p, hsa-miR-29c-3p, hsa-miR-16-5p, hsa-miR-133b, hsa-miR-362-3p, hsa-miR-15a-5p
